Gene list: positive regulation of nucleic acid-templated transcription (GO:1903508)
Species: Saccharomyces cerevisiae
Database: YeastEnrichr library GO Biological Process 2018
Set type: genes annotated to a Gene Ontology biological process

Genes (14):
CDC28, CHA4, CTI6, NUP100, NUP120, NUP133, NUP145, NUP53, NUP84, NUP85, RAD3, RQT4, SEC13, STP1
